microRNA set: cyclin/CDK positive transcription elongation factor complex (GO:0008024)
Species: Mus musculus
Database: miEAA, GO Annotations indirect mature

microRNAs (42):
- mmu-miR-384-5p
- mmu-miR-466d-5p
- mmu-miR-1a-3p
- mmu-miR-149-5p
- mmu-miR-669h-3p
- mmu-miR-448-3p
- mmu-miR-5101
- mmu-miR-223-3p
- mmu-miR-9-5p
- mmu-miR-669j
- mmu-miR-340-5p
- mmu-miR-466n-5p
- mmu-miR-24-3p
- mmu-miR-30e-5p
- mmu-miR-136-5p
- mmu-miR-26a-5p
- mmu-miR-129-5p
- mmu-miR-669i
- mmu-miR-669n
- mmu-miR-30b-5p
- mmu-miR-362-3p
- mmu-miR-3473c
- mmu-miR-297a-5p
- mmu-miR-335-5p
- mmu-miR-30c-5p
- mmu-miR-22-3p
- mmu-miR-15a-5p
- mmu-miR-7b-5p
- mmu-miR-592-5p
- mmu-miR-883a-5p
- mmu-miR-466k
- mmu-miR-669k-3p
- mmu-miR-16-5p
- mmu-miR-301b-3p
- mmu-miR-466i-3p
- mmu-miR-17-5p
- mmu-miR-34b-5p
- mmu-miR-30a-5p
- mmu-miR-329-3p
- mmu-miR-466l-5p
- mmu-miR-466i-5p
- mmu-miR-30d-5p
